MHC class I NK cell receptor 2DL1 (CD158A)
Therapeutic Target Database, clinical trial target

Gene: KIR2DL1
Synonyms: p58.1 MHC class-I-specific NK receptor; p58 natural killer cell receptor clones CL-42/47.11; p58 NK receptor CL-42/47.11; Natural killer-associated transcript 1; NKAT1; NKAT-1; Killer cell immunoglobulin-like receptor 2DL1; CD158A; CD158 antigen-like family member A
Class: Immunoglobulin
Function: Receptor on natural killer (NK) cells for some HLA-C alleles such as w4 and w6. Inhibits the activity of NK cells thus preventing cell lysis.

Drugs by highest clinical status
Phase 2: IPH-2102 (antagonist); mab 1-7F9; IPH-2101 (modulator)
